# negative regulation of eye photoreceptor cell development

Organism: Drosophila melanogaster
Source: Gene Ontology annotations
Aspect: biological process
Evidence codes: IMP mutant phenotype

Any process that stops, prevents, or reduces the frequency, rate or extent of eye photoreceptor development.

Genes annotated directly (1):
- Dlip3 (Dorsal interacting protein 3): involved in, IMP PMID:18037276

Further genes annotated to more specific terms (2):
N, Kr-h1

Identifier: GO:0042480
Synonyms: down regulation of eye photoreceptor cell development; down-regulation of eye photoreceptor cell development; downregulation of eye photoreceptor cell development; negative regulation of eye photoreceptor development
Parent terms: is a negative regulation of cell development; is a regulation of eye photoreceptor cell development
Regulates: negatively regulates eye photoreceptor cell development
Child terms with annotated genes: negative regulation of compound eye photoreceptor development (3)
